Organism: Saccharomyces cerevisiae
Source: YeastEnrichr library PPI Hubs BioGRID 2018
Set type: interaction partners of the named gene

Genes (868):
MCO10, RPB8, SEN15, MXR2, ERV1, RFA1, AHP1, YPT31, RPS19A, ADK1, SOL2, VMA8, RPL2B, CNB1, OPI3, BCP1, NPC2, MAK16, SPT10, VPS75, RPL12B, ERV14, RPL26A, SRB2, CTK1,
RPS28B, PDA1, STF2, UBC5, AIM20, GLD1, FLX1, HYR1, MEP2, SHR3, RTC2, IPP1, CFD1, CUE1, AIM41, NUS1, RPS16B, ELF1, HMT1, MTM1, ACL1, STP4, ZPS1, BOL1, SAM1,
PUS7, CUE4, CMD1, EMP24, DEF1, RDL1, ADI1, YPT1, KTR1, TIF4631, PHO23, SCS3, VTC1, RPB3, ARF1, NSA2, RPS23A, TOM6, RPS17A, UBC9, SPT8, RPL29, LSB1, YAP1, MLC2,
DAP1, TOM71, COA4, MPT5, DAM1, VAM6, PRS4, HTB1, PBN1, GNA1, RIB5, RER2, PER1, ECM15, SSS1, SWS2, SMB1, SEI1, YPI1, TEF2, TAF14, RBS1, VPS33, RPL42B, RLP7,
NIP7, ASN1, PAC10, RPL36B, COS8, ARE1, YGL159W, RPL4B, UBP3, TIM10, NRD1, HIS1, TAF3, CUR1, NYV1, GON7, HTC1, DUG1, PEX2, TRP4, SER2, YDL144C, PCT1, FRT1, RPS25A,
HTA2, PEX25, KXD1, ATG41, IRC24, ICS2, RPL9A, PLN1, CDC33, RPL17B, RPD3, IES6, LYS12, RPS8A, DPM1, PPN1, BRE5, CDC42, TCD2, COF1, YHP1, MRS6, GPX2, ATP16, RPN10,
ADH3, UPS2, SHE2, VPS51, TDA2, RPL7A, RIM13, THI3, RPP2B, DOT5, SHC1, PET100, YMR090W, NRE1, ADD66, RIB7, TIF34, EGD2, VMA9, SPE2, PRI2, GDH1, FMP41, PUN1, STF1,
DHH1, FPR1, HIS5, POL30, NHP2, SYC1, LSM5, AVT6, RPS14A, CIT1, RPL37A, DSK2, HRT1, CSE4, COX5B, TSA2, SRP14, FIT2, RTT105, PRP43, SHM2, RIM1, RPL34B, RPL34A, AST1,
SBH2, ARC18, RPS23B, ERP6, LDB7, RPB7, RPL11B, SNG1, CPR8, LTP1, ODC1, RPS11B, DOM34, COX7, EAT1, PET8, ARC15, YCR090C, YKE2, REE1, RPL31B, COX17, KGD4, MET22, ARP2,
YPT32, PDE1, IES3, RPS29A, ASG7, GPP2, MGM101, CMI7, NOP10, SWP1, EGT2, VPS21, ETR1, HUT1, LHP1, GVP36, RPS1A, HPR1, RPS12, VMA4, SLC1, ELO3, RPL33B, HHT2, BUD32,
RPL6A, RPL43B, NAM7, FPR3, IGD1, GCG1, PGA3, CDC12, FMP25, HAP1, SOH1, TUB3, CAJ1, PIS1, SFM1, RPS16A, RPL15A, HEK2, PRE6, SMX3, HTZ1, TPM2, MET7, SSD1, ATP14,
GLR1, MRPL38, YGR054W, DFM1, OST3, SNU23, SEC17, MRPL44, RMP1, INH1, RRP15, PBA1, RPL38, FSH2, RER1, STP3, SEC13, RIB3, SND3, COQ4, MTC3, NAT2, SOD2, MIC10, CAF20,
LSM1, UBC4, THR1, EFG1, MAK31, RPO26, HTB2, YBR137W, CYC1, YDJ1, PUF2, VID22, RPB5, VMA11, PMT2, DCN1, ERG8, GOS1, YKL107W, SCD6, KEG1, YLR179C, GIS2, MYO1, MGE1,
RPS18B, MRPL22, SUN4, EMC3, MST28, RIM11, PAA1, RPB4, YJR096W, MDM35, YBR090C, OST1, SHR5, AYR1, NOP12, HSF1, RPL8A, FUB1, CUP2, INP54, TIM44, SEC20, YLR361C-A, MUP1, HYP2,
TWF1, PRI1, HSP82, GPD1, SEC66, RPS9B, RPS17B, CBF5, CNL1, COX20, YSC84, RPS26A, MIM1, MHR1, MRPL33, DOG1, SDD2, MLC1, GLO2, RPL20B, EMC6, KNH1, PCL1, WWM1, ZUO1,
MEX67, RPL31A, RPL1B, SEC62, RBG1, RPL14A, PTC7, ISU2, TRM112, LAA2, RPL1A, RPL19A, NHP10, SGN1, SSC1, MRX3, ATX1, RPL18B, TIF35, LYS2, LYS4, FPR2, GTR1, PFY1, TIF1,
PGA2, RPL27B, RPL22B, CPR5, DLS1, YHI9, BNA4, OST2, SIP2, MRPS8, RHO3, RAM1, EAF6, YOR238W, TPM1, MAP2, LSM3, CCP1, GOR1, VPS60, TPN1, RPL5, LRO1, FIS1, IAI11,
SEC65, MSO1, TMA22, MMS2, RPS6B, PDR16, POA1, YER134C, RPS13, RPS10B, PYP1, RPN13, YJR142W, MDY2, RVB2, SRP102, REX2, FCY1, NNR2, SEM1, SSQ1, RPL21B, DSS4, NSG2, RAS2,
UTP11, YKR070W, UTH1, SLM4, IMG2, RNH201, GRX7, LSC2, HNT1, ADH6, MET14, ERG12, PEX22, RPS4B, MBF1, RFC5, YSC83, TRX3, DDP1, SAM35, RPL14B, AIM2, ZWF1, MRP10, MET28,
SRY1, YDR061W, RPS3, ATP20, RPL40B, TIM12, NHX1, LAT1, COX8, MRM1, ALG6, SSK22, ARR1, BOL2, RPL16B, EGD1, CBC2, RPL37B, CCT2, CTR2, YKL033W-A, ADH4, SHM1, TMA46, PRO3,
BNA1, ZIM17, STO1, RPS18A, PRS2, TEF4, ATP11, SAW1, HIS4, USB1, ARO8, RTN1, TFS1, RAI1, MRPL16, ECT1, POP5, RHO4, CCT4, YEL073C, LSC1, SNA3, COG1, SNC2, RPB11,
ESS1, RPL12A, SSO2, EMC4, NAS6, HEM3, COQ3, SND2, RPS28A, PRP45, CDC36, COA6, IAT4, YAP5, RSC8, CTP1, MRPS18, RPL33A, SNC1, PGM1, ERP2, YRA1, WTM2, MPC2, URB1,
GSP1, RPL24A, ADD37, SMT3, RPL2A, RPL28, INP53, YET3, RPS7A, TRP2, HIS2, ASK1, HPA3, RPS26B, HMF1, TMA19, MAK3, RGI1, MYO3, FIN1, MRPL13, RSM10, RPL19B, TSA1, YLR257W,
ARG8, NOP58, DLD2, SDC1, ECM7, ARF3, BET2, TIF11, RPS22A, RVS161, QCR8, SPC25, GTS1, PRS3, MRPL32, SAR1, TAE1, RRN10, ACC1, YPT7, APS3, WHI3, UIP3, PUF4, YHM2,
YKL106C-A, NMT1, ZTA1, TAF9, SOD1, PRE5, RPS22B, RPS9A, RPS15, IAH1, TMA108, VMA6, MRPL50, SNU13, NCB2, LSM4, THP1, SCP1, CDC73, EPT1, HCA4, SCS2, RPS29B, VPH2, TMA7,
CAB4, EMG1, ATP15, DFR1, HIS3, MRP13, RPL17A, MFA1, RPL23B, RPL16A, SEC72, CBP6, AIM6, YGR201C, MIC12, PBI2, COX12, PAM16, RPS14B, DIB1, MRPL36, APS2, SNF6, SOL4, YBR096W,
HMG2, SML1, TUM1, MXR1, PDX3, LNP1, MRPL11, RCK2, AIM46, RPL43A, RPL18A, RPF2, HST2, MMF1, GSP2, RPL6B, MCR1, RPS24A, MRPL15, COX5A, KAE1, CBK1, RPL11A, PSK2, YPR063C,
RPL35A, CHZ1, SPP2, SED5, PAN5, GCV3, RPP2A, NUP53, UBC1, TPK3, YML6, TVP38, YIP3, RPL30, DPB3, STE50, SSA1, SME1, YDR248C, DPC25, ALG14, RIO2, VPS45, TOM1, DPH5,
NAR1, YDL012C, LOC1, RPS24B, YGR210C, ALG7, RPL13B, PFD1, RSA3, CRM1, TFA2, TAH1, TIM21, MRP8, YCH1, YOP1, SUR7, RPC10, RPS31, PAB1, YHR175W-A, TAF13, MRP49, APD1, SPT21,
RPS21B, RPS19B, HHF2, MRX14, LSG1, CWC21, RPL8B, YBL028C, BUD23, SSB1, YDR003W-A, RPL42A, DSN1, TFC7, CPR2, PTC4, YIP4, MDE1, FMS1, PHB2, ETT1, TRM10, RPL7B, ERV29, ILV6,
RFA3, CHP1, RPL24B, YPS3, RSM19, YAH1, ABP1, LSB5, RPL27A, UCC1, SSB2, RPS20, RPL20A, COX15, QCR7, FMO1, MIX14, SLX9, ERG27, PUT2, RPB10, PRD1, LAS1, NPL3, MRPL51,
ERP1, RPL13A, PRE3, MRP7, RPO21, ACP1, RPL26B, XPT1, QRI1, MAD2, SRN2, FKH2, TNA1, ARI1, DAD2, ULP2, RPS11A, ACB1, SFT1, RPP1A, YKT6, PDB1, OPI10, SKP1, RPS4A,
CIR1, AQR1, RPS25B, PBR1, BAT2, PBP4, RPS8B, CPR1, HHT1, PSA1, YPR172W, SAP30, SDH8, YIP5, RPS21A, AIM19, PAM18, FUN14, CFF1, VMA3, RPL35B, CAF130, SBP1, HHF1, HCH1,
SEC11, SMD3, DPI35, ORT1, MRPL37, PRE9, PHO8, PIL1, EEB1, THO1, YPR148C, SWD3, ASC1, SKI3, GUK1, EDC1, GRX1, NAP1, HSP104, OST5, YCR043C, RCN2, RPS0A, DAL3, ATO3,
LDB18, YOR387C, CAF120, TAZ1, EAF3, SRP54, TPO4, LEA1, GDT1, HUB1, SPC3, RFC3, SEC26, RPL23A, TIF2, ERG28, PUP3, TRX2

Set: SRO9
